GO term: lactose binding
Species: Homo sapiens
Database: Gene Ontology annotations
Description: Binding to lactose, a disaccharide of glucose and galactose, the carbohydrate of milk.
Identifier: GO:0030395
Parent terms: is a disaccharide binding
Aspect: molecular function
Evidence codes: IBA biological aspect of ancestor; IDA direct assay; IPI physical interaction

Genes annotated directly (3):
- LGALS1 (galectin 1): enables, IBA
- LGALS12 (galectin 12): enables, IDA PMID:11435439; IBA
- LGALS16 (galectin 16): enables, IDA PMID:19497882

Complexes and other annotated entities (1):
- Galectin-2 complex: enables, IPI PMID:8262940
